Organism: Homo sapiens
Source: Enrichr library Rummagene kinases
Set type: gene sets mined from supplementary tables of open-access papers
Resource: https://rummagene.com/

Genes (60):
ARL3, WHRN, IFT122, KCNE2, PACSIN1, SNAP25, CDH23, CROCC, ATP1A1, IFT57, USP45, LCA5, USH2A, CTBP2, KIF17, GUK1, CETN3, RIMS1, CPLX3, USH1G, CETN1, IQSEC1, MYO3A, DLG4, CPLX4,
ADGRV1, PCDHB15, ENO2, PKM, DRAM2, CRB1, IFT52, FAM161A, UNC119, SPTBN2, TBCC, RPGRIP1, IQSEC3, KIFAP3, IFT88, EGFLAM, TOPORS, TTC8, BSN, REEP6, KIF3A, NPHP1, NPHP4, HSPA8, SLC1A7,
ASRGL1, RIMS2, LRIT1, DNM2, ATP1B2, DNM1, SDCCAG8, MPP4, CACNB2, DNM3

Set: PMC8961674-Table4.XLSX-inner Segment Cell cilium-Gene HS MAP3K14
Study: PMC8961674
